Organism: Homo sapiens
Source: DisGeNET, all sources
Class: Disease or Syndrome

Score 0.3 or more (9):
CALCA, ESR1, HTR2A, LRP1, TGFBR2, FHL5, PRDM16, TRPM8, SUGCT

Disease: Status Migrainosus
UMLS: C0338489
